GO term: FAD biosynthetic process
Species: Homo sapiens
Database: Gene Ontology annotations
Description: The chemical reactions and pathways resulting in the formation of FAD, the oxidized form of flavin-adenine dinucleotide.
Identifier: GO:0006747
Synonyms: FAD anabolism; FAD biosynthesis; FAD formation; FAD synthesis; oxidized flavin adenine dinucleotide biosynthesis; oxidized flavin adenine dinucleotide biosynthetic process
Parent terms: is a FAD metabolic process; is a flavin adenine dinucleotide biosynthetic process
Aspect: biological process
Evidence codes: IBA biological aspect of ancestor; IDA direct assay; IEA electronic annotation

Genes annotated directly (1):
- FLAD1 (flavin adenine dinucleotide synthetase 1): involved in, IDA PMID:20060505; IDA PMID:25954742; IEA; IBA
